Gene list: nucleus incertus
Species: Mus musculus (genes given as human orthologs)
Database: Harmonizome dataset Allen Brain Atlas Adult Mouse Brain Tissue Gene Expression Profiles
Set type: tissue
Association: gene-tissue associations by differential expression of gene across tissues
Measurement: gene expression by in situ hybridization

High expression (650):
C1QB, DGAT1, RLN3, FRAT2, KIF26A, ARV1, LAX1, PRPF40B, CORIN, RNF103, DNAH14, IFT70B, BLTP1, EMX2, TCN2, RNF166, TSPAN32, MECOM, WDR17, SCRIB, MTHFD2L, TMEM120A, SERPINB7, SGO1, SPAG4,
CCDC125, VSIG10, LHX4, WRAP53, DECR2, EOGT, CRISP1, EYA2, NUDT11, OVCH2, ABCB8, RNF111, ECI1, USP19, NOM1, DCHS1, FAM13C, EPGN, VCAM1, HNRNPA2B1, TSC1, DRC11, GLTPD2, DVL1, EGFLAM,
ATG2B, HTR2C, OSBPL1A, DGKQ, CD36, FAM227A, MAP4K2, GRK2, ACSL5, SPATC1L, SOX5, COLGALT1, SLC28A3, OTOR, PCDHB11, ADH1C, SRSF9, PYGO1, ASCC1, ST6GALNAC2, CLPSL2, IGDCC3, SYNJ2BP, LRRC46, UCN,
SPATA24, MINPP1, GNG5, CD3E, TMEM204, ZNF275, YBX1, SMARCA5, TAB3, SBK3, PHKB, TRUB1, P4HTM, KRT18, LIMD1, RAB4B, CMA1, SYCP2, AP3M1, TJP3, GPATCH8, ERGIC1, GHRL, FGFR3, OR56A3,
HSD17B12, ZFYVE16, TMEM205, TMEM41B, RNF14, NEMP2, NMB, GP1BB, PGGT1B, CNDP1, ZSCAN29, SEMA3B, NEURL2, ZFX, CLCN7, CDH8, SLC2A1, PRR18, DHX9, STEAP4, NPM3, ANTKMT, KMT2E, ORMDL2, NEK3,
TPH2, TMEM232, SLC25A38, ANKRD24, GRM6, SLC25A36, COBLL1, RRM1, TTC12, GPR62, ZBTB4, APEX1, RGS5, CEP63, OR4C45, NTRK1, MAPK15, CFL1, ELAVL2, PNMA8B, TERF2, APOE, NEURL1B, OR52B4, FOXC1,
CLCN5, CCSER1, HDAC10, CARMIL3, ARMC2, PLXNB3, VPS33B, IRX4, GEMIN6, LONP1, TYW2, SLC6A1, CERT1, SST, HYOU1, MTRFR, HDAC6, NFYA, C19orf44, TINAG, RRAGC, PPP1R16A, VPS4B, SLC31A1, PDE7A,
CHSY1, ELL2, PRPS2, IFT88, SHOC1, RNF7, KIFC3, FBXL19, MCCC1, SAR1B, PLPPR1, CDADC1, PTGR2, DCTN2, MYBPH, TRHDE, CAB39L, LMO1, ISM1, ALKBH1, MAGEE1, DSTYK, PAMR1, ZNF397, GPN3,
GABPA, FRMD4A, CACNA2D4, SUMO3, SAPCD2, IGSF23, PSMA6, CA14, ABO, CRAT, PBLD, OIT3, PARN, SLC35G2, MTERF3, PDGFRL, RPGRIP1L, ZNF76, GYS2, SPAG16, ERLIN2, ARHGEF15, FIGN, SNRPD3, WDR54,
NBEAL2, PTCHD1, PANK4, SUCLA2, COX11, MAB21L1, LRPAP1, MEPE, RERE, ACBD7, NUFIP1, TMEM126A, TMED10, SLC71A1, MSX1, LAMP3, ST8SIA4, IGF1, FGD5, PLIN2, TPPP2, RBM4, IDH2, C4orf17, CFAP44,
ALLC, COQ4, TRIP13, FOXA3, DENND2B, MICOS10, ABHD2, GM2A, SAXO4, CCL28, RHOC, POFUT1, PCM1, HOXC9, TMCO1, DNTTIP1, LTBP3, STARD5, HERC2, SMAP2, SLC24A5, ECRG4, WFDC8, RAD9B, VIT,
MKKS, RAG2, BLOC1S1, AP3S2, LRFN3, RALGAPB, PJA1, OR52D1, BIRC6, WDR77, TNFSF13, DCTN4, CDC25C, GFRAL, MOB4, CHRNA7, EIF5A, OCA2, SDHB, CENPP, STX16, RBPJ, MEP1A, WDR64, TFF3,
QNG1, EFS, GALNTL6, BPIFB2, CLDN1, PBXIP1, AMN1, SLC35B1, KLF2, PCDHA11, YARS2, SRFBP1, FABP1, PRSS41, SYT4, STAG2, FDFT1, SYT6, ATP6AP1, COL11A2, SPRY3, MARK1, NAP1L3, LNPK, SNRNP35,
POLR3K, COG5, DIO1, AMPD3, FARSB, LRRC36, COMTD1, PAX7, ALDH5A1, NELFB, ARMH1, KIFC2, MYRF, POLR1C, TAFAZZIN, DNAAF3, RSPH3, SMPDL3A, KCP, SKAP1, C14orf93, SLC22A3, AK7, TCTA, TNFSF18,
RNF217, RPL26, ZBTB2, SLC45A2, ENPP5, IGFBP2, CFAP95, ACSL1, MCRIP1, MRPL35, SMYD3, CDH5, SUSD2, RPRD1A, SLCO6A1, PRKRA, PDCD6, SEMA6C, SLC25A10, SLC17A8, FAM76B, RLIM, AKNAD1, HAPLN2, SLC32A1,
COPB2, RB1CC1, PEPD, PALM2AKAP2, IRX3, RPS17, UBAP2, SPAG6, GNPDA2, TSPAN6, PCDHGA3, TMEM67, USP22, INPP5F, TRPC7, ZC3H6, SPOCK2, IP6K1, CHRNA5, HMCN1, KDM2B, NIPSNAP1, WIPI2, ACOT8, MIA,
MLST8, IQCK, SLC4A3, DEPDC5, FNDC8, SUPT5H, OXA1L, SNX32, ACTR6, JPH2, AGR3, ATPAF2, SGPL1, MROH9, KCNA2, ATL3, ELOVL6, KDM4D, CEPT1, ZFP69, KATNB1, GRINA, IPO8, MAP4K4, CHURC1,
MASTL, CD82, KLK3, NPC1, WDR43, MYOM3, TRAPPC8, TMEM87B, OAS1, CRIP3, NUBP2, PCYT2, TRIM63, FMO4, TAF7L, RPF1, PGAM1, BCAM, SERGEF, WASHC5, LOC100505767, TRPM3, CDS2, CYP2E1, DLL1,
PIPOX, TBC1D8B, IDH1, TGFBR1, GSTO1, GLB1L3, RYR3, SS18, HIGD1A, KLHL22, MZF1, REC8, BACE1, PDE3A, TCF23, DBH, FAM124B, EIF4EBP3, PKD2L1, ALOX12, S100A8, SCAF11, WFDC2, CAPG, ETFB,
RABAC1, OOEP, LOC100129924, MFAP4, LY6G5B, VAPB, LHFPL3, GPR149, TRPM7, FLT1, DNAI4, PPFIBP2, CREBRF, DISP2, RALGPS1, TEKT1, ACAD8, HS6ST2, LCTL, PARP4, ARRDC3, SMARCC2, MLLT6, PPIB, VWA5B1,
CGREF1, RNF41, C2CD4C, PGD, OFD1, FAM228B, SERPINF1, MIMS1, MYH13, CD74, MAOB, OSM, PRKAA2, CMTM7, KCNK7, KXD1, BBX, SEPTIN5, LTAP1, COL11A1, ODAD1, HOXB13, BTNL2, NRSN1, UGDH,
RING1, C10orf90, GNS, DNAJC19, CPNE3, HSPH1, CFAP77, ARHGAP12, TEX46, PREX2, GPAT3, FSTL5, DCT, GRAP, LIMK2, CEP15, AVPR2, SMAD5, RBM14, SYN3, SCAMP5, PTCHD3, ERICH6B, SLC16A6, BSCL2,
SDCBP, TUBD1, GPRC5C, KRT84, ADIPOQ, RAD1, DCC, PRPS1L1, TFAP2E, TENT5A, NAALADL2, PDSS1, CLIC6, SOX2, TSPAN33, GPR101, FAM193A, RBM28, DDX3Y, MMP28, SDAD1, DNAAF9, FHIP1A, SRSF1, MIS18BP1,
WDHD1, DUSP12, DYNLT4, EBF2, DRG1, NME1, DNAI3, ATP8B1, SLC4A5, LRFN5, SELENON, DMAC2L, RIMKLB, C18orf54, HSPA5, SGMS1, FXR1, SERTM1, TMEM72, PRDM2, BTBD16, CTRL, LRRC47, TMEM33, VPS36,
KIF24, NUDCD1, RNASET2, PAIP2, INSYN2A, CIDEA, SH3GLB2, ESAM, LETM1, SLC36A1, UHMK1, KLRD1, CCDC61, SDK1, TRAPPC1, KCNMB1, RMDN1, TMX1, PPTC7, PBX3, BPNT2, ATP13A5, UNC80, ECE2, RPL37A,
LOC101928761, ACADL, TRAP1, DNAJB14, SLC46A2, CES4A, COPRS, MCOLN1, USP54, RNH1, CLEC6A, PTOV1, HEPHL1, PGRMC2, CXCR4, OR4N5, IFT43, POGLUT1, PDCL3, ADAM11, CCDC178, CNTRL, NUP37, TMPRSS11A, CLCC1

Low expression (508):
SH2D4B DERL2 OR1I1 ZPLD1 DHX32 CBX2 ZCCHC24 ICAM2 USP15 MED25 POU4F2 FBXO47 CD28 HSD17B1 NEU3 FCRL1 OXGR1 PRSS37 TTC8 ZBTB35 UBA7 TOR1B SYNGR4 LENEP MTMR2
PHTF2 FNDC7 RNPS1 GABRA5 ATP23 GUF1 SGCA PCDHGB2 ROR1 IL36B MTG2 LOC728637 VRK2 NUDT13 BET1L YPEL1 HS2ST1 SLC30A8 MIMS2 TEP1 PLEKHF1 SLC50A1 CD79A SOWAHD MRGPRX1
ZNF317 EIF4EBP2 NUDT9 CERS6 EGLN2 SERPINB2 GPR34 METTL4 UNG CEP290 PLXND1 FBXL20 CCDC134 TMEM161B MALSU1 ANGPTL2 NANP AADAT CSTPP1 POLR2H SYPL2 ESRP1 TIAM2 HAUS1 SERPINA6
HEYL SLC12A4 GRHL1 DUSP4 EVPL MCCC2 TMEM88 CHP2 NT5DC2 FAM131A KRT1 HAUS7 ARHGAP30 PRSS27 RSPH6A EMID1 REEP6 CCDC154 ETFBKMT FZD1 NINJ2 NMI C8A ZDHHC6 CCDC33
CRABP2 CCDC12 MRPS21 NOL11 ROBO2 DCTPP1 NXNL1 IL17RD SCGB1A1 NUFIP2 WDR19 POPDC1 SCAMP4 NSMCE4A VSIG4 GNG10 CGRRF1 COL7A1 ERN1 CLHC1 TSLIG3A BANP SYNDIG1L SOST ORC6
EPC2 TRH MFAP3 IRF2 RUNX1T1 RFX2 OBSCN RAB27A PHTF1 HORMAD2 CCR5 RBM20 HYCC2 POLR1B ZNF467 VPS53 PARP9 SCAMP2 PAH PFKP CDC20 OSBPL10 SPP2 SPON2 TLCD4
PHF21A ZGRF1 TWF1 ARHGEF26 RRM2 FTSJ1 TBX19 IL31RA KATNA1 LUC7L UBE2W ESRP2 DELE1 CASP3 CDKL3 SERTAD2 CAMK2B KNG1 RBM17 GET4 CWC27 F2RL1 PFAS SLC17A7 SMIM24
VMO1 OR52B2 XXYLT1 POLR3C CCDC9 MARK3 EEPD1 SEC14L3 SLC44A4 MED26 IGF2BP2 HOXC8 IL18 TMEM38B ITIH1 SP6 ABCE1 TIA1 COXFA4L3 YIPF4 TNFRSF25 TEX55 NAALAD2 ABTB2 CYP4A22
APOBEC3B B3GALT2 PLEKHD1 PRICKLE2 TIPE1 CASR CD302 MPLKIP USP1 XYLB PARP3 SELE XPO7 ATF7IP2 CALHM6 ATP6V1B1 SLC25A20 BCL2L11 KRT15 ACSM3 CCSAP LRRC56 PI16 SLC23A1 KIF2B
MIDN GPBAR1 FGL2 IP6K3 FGG SDS MCOLN2 MPP3 COL23A1 XPA FRAS1 GFM2 GIMAP1-GIMAP5 GBP4 NFXL1 HEG1 SMC5 UBR7 CETN2 NEB DVL2 KLF9 TMA16 LARP7 CIDEC
G6PC2 FAM110A DMRT1 SMC2 TBX2 LZTS1 NHSL1 SLC41A2 MSTN EIF1AD SEMA6B THEM5 NQO1 RALY ARHGDIB TMEM114 CPT1B VCPKMT IL13 RGS19 STXBP2 OR51F2 ECD ZFP36 CCNE1
TRIAP1 TXN2 DGKH GGT7 ORC4 NLRP4 SH3BP2 TGM4 GUCD1 PTGR1 TENT4B ZC3H18 DDX56 RNASEH2B TEKT3 SF3B3 U2AF2 ETV1 HRAS BCL9L SLC16A10 LRG1 RMND1 CPT1C NOC2L
CDCA5 IL25 UBE2Q2 PPP3R1 ITPRIP TAP1 TERT OSMR LMCD1 ZC3HC1 CCDC157 TRIM54 CACTIN DKKL1 LRP2 KLHL10 HOXB9 SACK1A CRLF1 RPS6KB1 ZNF583 INSM1 SLC36A3 KY ZBTB24
PLA2G15 PHYHIP AEBP2 RTL1 C2orf69 THBS1 SSC5D FAM20A DNASE2B PRR23A PARP2 HOGA1 FNDC11 HMGXB3 RBM12 PSMD10 SPEM1 DSC1 PLEKHA1 METTL5 PPP1R3G POLR1D LIMA1 CEACAM19 TOR4A
DDX46 HERC6 NFE2 GTF2E2 AAAS DNAJB11 SFXN2 PPP1R26 DIRAS2 RNF10 PDZD8 PCSK2 TES PNPLA3 CALHM2 ADAMTS13 LHX2 NXT1 GNRHR BORA PPP2CA HNRNPAB C19orf25 H1-2 SLC35B3
PPIL4 ANAPC13 MAIP1 RFC4 AXIN2 NOC4L HSD3B2 POMT1 TNXB HRH3 EXTL3 MTMR6 GPR155 ORC1 ZFAT MAP7 CCHCR1 A1CF KPLCE MRPL51 EXOC3L2 TBC1D10A FAAP24 MLEC MAN2A2
TIPE2 CNBP INPP5B PXDN MCHR1 INCENP LAMB3 RNF126 MB21D2 SMPD4 KCNG1 MIOS NANS ASRGL1 WDPCP PAQR3 CLBA1 EBNA1BP2 CHMP3 DCTN5 LRRC61 ATP4B MDFI RCSD1 NSD1
APOA2 MAZ LRRC2 PKN2 ILF2 GPR132 COPE GFY CDX1 YPEL3 STYK1 SMG8 TMEM164 RASL10A SEC22A DDX54 ZNF334 TRDMT1 CCDC198 C19orf81 ANKDD1B PHF23 SH3TC2 SERINC4 RTL3
EIF6 PLCH2 APBA2 HTR7 EIF3M NTMT1 RPAP2 NNMT HHIPL1 CD151 GPR137C WWC2 C9orf78 PLP2 AQP7 SACK1F PRR5 FAM228A SORCS2 AGPAT5 CNTF GPR21 ARR3 ISLR ZGPAT
POMK PIGA PIP4K2A DHRS7B KCTD15 WDR76 POP1 TASP1 ZNF623 PCDHA12 ATP6V1E1 NOL8 FBLN5 SIX2 UBTD1 RPL18A C1orf35 TRMT10C TM4SF4 CFAP119 IL17B CALML5 PLPP4 INTS7 SPEM2
RIOK2 ALOXE3 EIF3B RFX7 MAD2L2 STIM1 CASTOR1 PXK
